ATF6 (Homo sapiens): relations recorded in MSigDB transcription factor motif sets

ATF6 controls expression of ADAMTS3; ALKBH5; AMER2; ARF4; ARMCX2; BRD2; C1QTNF7; COPB1; COQ10A; CREM; DENND5A; DHX40; DLST; DNAJB2; DUSP4; EGR1; EGR2; EGR3; EIF4A1; ELF1; EMSY; ERC1; ERF; ETV6; FLNC.
ATF6 controls expression of GBF1; GCC1; GDNF; GFRA1; GNG4; GOLGB1; GPBP1; GRB2; GRIA3; GRIN2B; GSC; HCRTR2; HOXB9; ICA1; IL1RAPL1; IRX3; JOSD1; JUND; KCNA6; KDELR1; KDELR2; KDELR3; KLF13; KLF9; KLHL22.
ATF6 controls expression of KTN1; LENG9; LHX1; LHX5; LMBRD1; LMO4; LMX1B; LRRC59; MADD; MRPS18B; NANS; NKX2-2; NOL4; NPAS4; NPTX1; NR4A1; NTRK2; OSBP; PAX1; PER1; PHC1; PITX2; PLPP5; PPP1R10; PRDM12.
ATF6 controls expression of PTOV1; RAB2A; RFTN2; SCYL1; SEC23A; SEC24D; SEC62; SEMA3B; SEZ6L2; SH2D2A; SIK2; SLC22A17; SLC30A5; SLC35E1; SLC39A13; SLC39A5; SP1; SRP19; SRSF1; STAG1; STAT3; STX5; SYNCRIP; SYT11; TBC1D23.
ATF6 controls expression of TBX20; TFE3; TLE3; TMEM125; TMEM263; TNKS2; TOP1; TPM4; TPT1; TRIM39; TRPC1; TSPAN13; TWIST1; TYRO3; USP2; VCP; WFIKKN2; XPNPEP1; YPEL4; ZFAND5; ZFHX3; ZFY.
ATF6 has its expression controlled by ESRRA; FOXO4; TCF3; ZEB1.